# CCCGUCC

Organism: Homo sapiens
Source: miEAA, miRBase Seed family mature

microRNAs (1):
- hsa-miR-1247-5p
